# FOSL1 C2C12 mm9

Organism: Mus musculus
Source: Enrichr library ENCODE TF ChIP-seq 2015
Set type: target genes near binding peaks of a transcription factor in ChIP experiments
Resource: http://genome.ucsc.edu/ENCODE/downloads.html

Genes (293):
Trib1, Olr1, Srsf2, 4931408D14Rik, Snora33, Mir3072, Erlin2, Tuba1b, S100a10, Gm829, Omd, Sh2d1b1, 4933405E24Rik, Slc25a24, Npm3-ps1, Scx, Arhgef10l, Gm8883, Gsto1, Rab7b, Zfp516, Fam13b, Gm16287, Kansl2, Mir3107,
Tspan5, Sprr1a, Tmem11, Mustn1, Blnk, Sqle, Ap2a2, 5430421F17Rik, Ngf, Specc1, P2rx6, Slc36a2, Mast2, Rufy1, Atg9b, Snora2b, Crk, Txlnb, Plek2, Zfhx3, Fhod1, Evi2b, Ankrd1, Aox1, Fcgr4,
Cetn4, Ttc39a, Mtmr11, A430093F15Rik, Gtf2a1, Lpxn, Lrrc74b, Acsl1, Krt86, Tuba1c, Mir1938, Rangap1, Fancg, Spink13, Rmc1, Smim3, Krtap1-5, Tfip11, Dnm3os, 2310015D24Rik, Zfp91, Dmpk, Map2k3os, Nr1d1, Mir199a-2,
Krt80, Mir486, Gm20300, Seh1l, Lmna, 4930444M15Rik, Reep5, 2310043O21Rik, Cflar, Asb5, Ndrg1, Mettl21a, Cttnbp2nl, Ifrd1, Wdr36, Mrgpre, Cfap97d2, Gtsf1, Gpr35, Tet3, Wsb1, Pvr, Bach1, Arf1, Tmprss11f,
Frat2, Dapk3, Bltp2, Abca12, Lamc1, Coro6, Slc35e4, Map2k3, Gm19303, Lgals1, H2bc7, H2ac4, Ecd, Ifi44l, Slc7a1, Tbce, 1700061I17Rik, Tnfrsf12a, Dipk1a, Vdr, 4930447K03Rik, Cic, Gm4251, Uba3, Ripk4,
Cd63, Zfp316, Dema1, 3300005D01Rik, Col1a2, Serpinb8, Map3k2, Cd151, Habp2, Atp6v0e2, Gucy2g, Ftl1, Stmp1, Itgb2, Prlr, Angptl4, Clcf1, Garin1b, H2ac8, Mir3971, 9330111N05Rik, Lgr5, A530046M15Rik, Rbm25, Tpm2,
Gm19510, Gpr149, Gm9767, Eif4e, Zfp385c, Spaar, Zfp180, Stk40, Wincr1, Sertad4, Mfsd11, Tnfaip3, Enthd1, Sh3pxd2b, Adamtsl4, Esd, Pla2g2e, Slc26a2, Upp1, Gm4861, Gm11190, Anxa8, Slc9a5, Krt19, Glt8d2,
Mfn2, Cntd1, Ifi204, Mir1941, Tlr4, Atad2, Rftn2, Gm7008, Prss22, Mir1956, Traf3ip2, Tmem160, Ube2f, Itgb7, Emp1, Mir139, Dennd1b, Gramd4, Tmem200a, Rtn4, Atxn1, Cirbp, Il1r1, Usp43, Kif13b,
1700012I11Rik, H2bc8, Fblim1, Creb5, Trim80, Mpp4, Nt5dc3, Micall1, Krt13, Abcb8, Krtap9-21, Coa3, Lgals3, Fmnl3, Tmcc3, Klk9, Clrn1, H4c16, Mir30a, Zfp957, Mks1, Neat1, BC024582, U05342, 5430437J10Rik,
Tspo, Enah, 4933425B07Rik, Hacd4, Ankmy1, Angpt1, Sacs, Prl2a1, 4930455D15Rik, Mir3092, Mylk, Gjb4, Clk2, 1700016L21Rik, Clk4, Spire2, Aatk, Fam107b, Fads3, Krt8, Sox5os3, Igfbp6, Ldb3, Slc25a37, Asap1,
Mrln, Nprl3, Calcoco1, A4galt, Dagla, Sh3bp4, Mir129-1, Bbs12, Cela1, BC049762, Baalc, Pik3ip1, Prpf39, Plin2, Otos, Nme1, Emp3, Tubb3, Arhgap17, Cltc, Rslcan18, 2010010A06Rik, Fam149b, Krtap1-4, F2r,
Hrct1, 4931406H21Rik, Ctnnal1, Lims1, Elf4, Ppp1r15b, Spag9, Cbx2, Ankrd55, Runx1, Kcnn4, Itprip, Evi2a, Bloc1s1, B230319C09Rik, Dbt, Ccn4, Lgals2
